Organism: Mus musculus
Source: MSigDB 2026.2.Mm, GO molecular function

Members (9):
- Ctdp1 (CTD phosphatase subunit 1)
- Ctdsp1 (CTD small phosphatase 1)
- Ctdsp2 (CTD small phosphatase 2)
- Ctdspl (CTD small phosphatase like)
- Ctdspl2 (CTD small phosphatase like 2)
- Ppp1ca (protein phosphatase 1 catalytic subunit alpha)
- Ppp2ca (protein phosphatase 2 (formerly 2A), catalytic subunit, alpha isoform)
- Rpap2 (RNA polymerase II associated protein 2)
- Ssu72 (Ssu72 RNA polymerase II CTD phosphatase homolog (yeast))

Set: GOMF_RNA_POLYMERASE_II_CTD_HEPTAPEPTIDE_REPEAT_PHOSPHATASE_ACTIVITY
RNA polymerase II CTD heptapeptide repeat phosphatase activity
Exact source: GO:0008420
